microRNA set: GO0046449 creatinine metabolic process
Species: Homo sapiens
Database: miEAA, miRWalk GO mature

microRNAs (8):
hsa-miR-1-3p hsa-miR-1229-3p hsa-miR-124-3p hsa-miR-222-3p hsa-miR-23b-3p hsa-miR-26b-5p hsa-miR-324-3p hsa-miR-93-3p
